geranylgeranylation
Homo sapiens, Harmonizome dataset GeneRIF Biological Term Annotations

Set type: biological term
Association: gene-biological term associations from literature-supported statements describing functions of genes
Measurement: association by literature curation

Genes (8):
- VWF (von Willebrand factor)
- MVK (mevalonate kinase)
- RHOA (ras homolog family member A)
- HMGCR (3-hydroxy-3-methylglutaryl-CoA reductase)
- PGGT1B (protein geranylgeranyltransferase type I subunit beta)
- PTGIR (prostaglandin I2 receptor)
- RAC1 (Rac family small GTPase 1)
- MCL1 (MCL1 apoptosis regulator, BCL2 family member)
